# vaginal cell line

Organism: Homo sapiens
Source: Harmonizome dataset TISSUES Text-mining Tissue Protein Expression Evidence Scores
Set type: tissue
Association: protein-tissue associations from automated text-mining of biomedical literature
Measurement: association by text-mining

Genes (31):
- TYR (tyrosinase)
- SYTL4 (synaptotagmin like 4)
- MITF (melanocyte inducing transcription factor)
- PLPP3 (phospholipid phosphatase 3)
- TYRP1 (tyrosinase related protein 1)
- SPAG11A (sperm associated antigen 11A)
- MLPH (melanophilin)
- SPAG11B (sperm associated antigen 11B)
- MC1R (melanocortin 1 receptor)
- NPC2 (NPC intracellular cholesterol transporter 2)
- RAB8A (RAB8A, member RAS oncogene family)
- GADD45B (growth arrest and DNA damage inducible beta)
- RAB27A (RAB27A, member RAS oncogene family)
- MYO5A (myosin VA)
- POLI (DNA polymerase iota)
- PIGR (polymeric immunoglobulin receptor)
- SRSF1 (serine and arginine rich splicing factor 1)
- ADAM10 (ADAM metallopeptidase domain 10)
- SOX10 (SRY-box transcription factor 10)
- HSF1 (heat shock transcription factor 1)
- UCN (urocortin)
- F2RL1 (F2R like trypsin receptor 1)
- EDNRB (endothelin receptor type B)
- EDN3 (endothelin 3)
- CRHR1 (corticotropin releasing hormone receptor 1)
- SP1 (Sp1 transcription factor)
- RELA (RELA proto-oncogene, NF-kB subunit)
- PTGDS (prostaglandin D2 synthase)
- BHLHE41 (basic helix-loop-helix family member e41)
- HDAC9 (histone deacetylase 9)
- NRAS (NRAS proto-oncogene, GTPase)
